GO term: cytoplasmic microtubule plus-end
Species: Schizosaccharomyces pombe
Database: Gene Ontology annotations
Description: Any microtubule plus-end that is part of a cytoplasmic microtubule.
Identifier: GO:1904511
Synonyms: growing microtubule plus end of cytoplasmic microtubule; microtubule plus end of cytoplasmic microtubule; microtubule plus-end of cytoplasmic microtubule
Parent terms: is a microtubule plus-end; part of cytoplasmic microtubule
Child terms with annotated genes: cortical microtubule plus-end (7)
Aspect: cellular component
Evidence codes: IDA direct assay

Genes annotated directly (8):
- alp14 (microtubule polymerase alp14): is active in, IDA (existence overlaps mitotic interphase) PMID:22696680
- alp7 (kinetochore-associated protein Alp7): is active in, IDA (existence overlaps mitotic interphase) PMID:19879140
- klp6 (kinesin-8 family plus-end directed microtubule motor Klp6): is active in, IDA PMID:24530531
- mcp1 (protein mcp1): is active in, IDA PMID:24530531
- rsp1 (random septum position protein, DNAJ domain protein Rsp1): is active in, IDA PMID:30427751
- tea1 (cell end marker Tea1): is active in, IDA (existence overlaps mitotic interphase) PMID:15184402; IDA (existence overlaps mitotic interphase) PMID:9200612
- tea2 (kinesin family plus-end directed microtubule motor Tea2): is active in, IDA (existence overlaps mitotic interphase) PMID:15177031
- tip1 (CLIP170 family protein Tip1): is active in, IDA (existence overlaps mitotic interphase) PMID:15177031

Further genes annotated to more specific terms (4):
- tea4 (tip elongation aberrant protein Tea4)
- dli1 (meiotic dynein intermediate light chain Dli1/Dil1)
- ssm4 (dynactin microtubule-binding subunit, p150-Glued Ssm4)
- mal3 (microtubule-binding protein Mal3)
